# HNRNPL (heterogeneous nuclear ribonucleoprotein L) (part 2 of 3)

Organism: Homo sapiens
Source: TFLink, small- and large-scale evidence

Targets, continued:
LRATD1, PTCD1, SDHA, SLC1A7, STAT3, LARP1, BHLHE40, RSPH1, APOL3, NCMAP, LACC1, NAV2, FBXO4, WBP1L, ELANE, CINP, SEMA3B, SH3GLB1, RANBP1, ZNF384, SF3A3, ATG4B, GMFB, NOSIP, SRPK2,
MYL5, USP42, P2RY6, HAPSTR1, CBLN3, POLD4, UAP1, PFDN5, ARL8A, EEF1AKMT2, AMZ2, WDR4, SLC30A5, HEATR5A, ESPNL, SDC4, COX18, DHX37, GLDC, CIB2, BAG1, NFATC4, PPT1, CISD1, DHX15,
SP6, CDC34, COX7A2L, FBXO7, EXT2, FCHO2, SLC35B4, BCL9L, GTF3C6, PARP12, ARB2A, ARHGEF39, LRCH4, CD72, MFAP3L, SMARCAL1, TASOR, COQ8B, GLRB, B3GALT4, PIP4K2C, EHD1, ABCA3, STAMBP, TAFA5,
LANCL2, FNTA, NHLRC3, ABCC10, TMEM242, EDEM2, HIRA, TGFBRAP1, TMEM14B, BRD3, DHCR7, EMC3, UNC93A, TRMT44, MTARC2, ANKRD37, ZNF148, STARD3, GINS1, KCTD5, ACVR2A, RNF31, H2AC25, CSTF3, HOMEZ,
RAP1GDS1, IER5, ZNF485, ZWINT, FKBPL, BZW1, ZC2HC1C, CD63, SPG21, TOMM20L, LIN54, MSANTD4, KLF3, CMTR2, HNRNPL, MCRIP2, ABCB6, PUS1, ARL2BP, FER, MT1X, CKS2, RBL2, SIDT1, TUT7,
EIF3L, PRDM11, SRBD1, AK2, MYO18A, MTERF3, MYBL1, MIPEP, ZNF609, NT5C, EXOC3L4, ADCYAP1R1, PDPR, GBX2, SEC14L2, TINAGL1, NSDHL, TEPSIN, TXNDC17, CFAP276, ZCCHC8, PCYOX1, ITGB1BP1, CCDC7, UNC45A,
CCND1, NPLOC4, CENPW, VDAC2, MTA2, ZNF784, KATNAL2, MREG, PPP6R2, MSMO1, GAS2L3, MMP11, CTBP2, EGFL7, ZNF764, SAP30BP, MRM3, HMGB3, FAABTP, DLL3, QPCT, PLCB2, BMP2K, SPSB3, USP15,
EI24, ERN1, SRSF8, CELF5, GATD1, RSPH3, PGP, LNPEP, MICU2, DDR1, TSPAN4, DPP3, IFT25, TGIF1, SLC50A1, NCSTN, SANBR, ENOSF1, TMEM184A, FXYD1, MRPS6, COMMD4, ZBTB47, RNPEP, ZBTB21,
PSMA7, NCBP2AS2, PPP1R21, RANBP2, CASP6, WFDC3, POGLUT3, MCHR1, RMI2, ACAD9, AGER, TMEM40, NENF, TANGO6, PNPLA8, PHTF1, EIF5, VPS8, MVP, CCNI, DNTTIP2, FICD, SCAP, BICDL1, ZNF558,
CORO1C, CAPN15, H2AC4, LRP1, TULP3, H2AC11, CIT, TERF2, ASB13, LANCL1, CDC42BPA, TDRD7, MCM4, ALKBH4, PABPC1, SLC7A1, OGFOD2, ADCK1, COMMD2, PIKFYVE, NALF1, AMBP, IGHMBP2, MBD3, GNB4,
ZNF316, PLIN2, SLC39A6, ZBED8L, SLC8A2, PRSS33, NRF1, DBI, UCKL1, TBC1D1, SLC38A1, ZSWIM4, DRAM1, PKP4, LTB4R, C1QL4, ARMC1, PLEKHF2, ARL6IP6, AURKB, SPIN2B, JMJD8, USHBP1, RHBDF1, NLRX1,
SCAMP5, MARCHF6, TIMP1, MRPL40, LGALS3BP, DHX8, EIF4E, SOX13, HDAC2, SLC25A48, PTPA, SLC36A1, NAT9, BCAS3, MICAL1, ACTB, STRBP, ARHGEF10, ZNF146, SMAD2, PLPP7, TMCO4, HIVEP1, HOOK2, RING1,
SLC39A1, AGK, C2orf15, BLCAP, GNAI2, MZT2B, ESCO2, KMT5A, RHOC, UTRN, ABCB9, AP2A1, METTL22, POR, ERCC6L2, FAM13A, TTC9B, HAS3, NXT1, TTC16, SLC52A2, RAPGEF3, ANK1, BBOF1, KDM1A,
ABHD12, OFD1, ADGRB2, SLC43A3, ZSWIM6, KPNA3, FNDC3B, TBL1Y, SAMD11, ASPSCR1, STAG3, PCBP1, ZNF77, INPP5B, LIME1, BEND6, COLEC11, BCL7A, RBM27, PLEKHG4, NUSAP1, GNA12, CYP2E1, DDI2, COMMD10,
CBR4, C1orf56, CDKN2D, PPP2R3B, MESP2, ME3, PLCD3, ANKS6, HADHB, DNMT1, GFER, FBXW5, IMPACT, ARHGAP12, EFCAB13, ERLN, SLC39A4, RBM38, FAM76B, RIPOR1, SHANK2, IRF2BP2, CCNT2, MKRN3, FKBP1A,
ATP8B4, NFIC, PRKAA1, CACFD1, SNX16, TENM3, GUSB, P2RY11, ITPA, TMEM263, GLUD1, APPBP2, FAM228B, ENDOD1, PRPF38A, PSMD2, BLOC1S3, PLA2G4B, PPIC, NDUFB11, H2BC4, CANX, IFNGR1, SEL1L3, FASTKD4,
PODNL1, EPOR, STAB1, MYL6, B4GALT3, BCR, SAMD3, RFX3, CABLES2, LRRC8D, HNRNPUL2, NUBP2, C1orf53, COL9A3, PPP1R3C, REPS1, RUNDC3A, ANO10, IFFO2, TDRD3, FKBP5, IQCB1, FLNA, NAALADL1, STX10,
AGO1, NT5DC3, HS2ST1, CLTA, METTL8, OMA1, SPX, KHDRBS1, TLX2, CMIP, INTU, NOB1, PPP1R26, PPCDC, NDUFAF5, DPCD, FAM131C, CCN2, FCSK, NARS1, ERO1B, SUPT3H, IMMP2L, SFT2D2, ASMTL,
C1orf74, GPR146, PPAN, NUP42, ARHGEF19, MEPCE, RAPSN, PVRIG, DIMT1, SQOR, NADK2, WDR36, DPY19L4, EHMT1, ZC3HC1, ABHD10, FBXO32, GPI, H1-3, ITSN2, B2M, TSPAN15, STT3B, ANO9, SUPT4H1,
ZIC2, PDRG1, EPC2, RPS25, DOCK8, TNFRSF14, KNOP1, OTX1, PLEKHA8, TUBA8, ASH1L, SELENOO, FOXN2, HDAC1, TMEM150B, CAMLG, ARMC10, TBC1D22B, BNIP2, LRRC46, AKT3, PTCD3, ZNF408, EDC3, TRAM2,
TUSC2, RHEBL1, SLCO3A1, PACRG, MRPL3, ZNF487, EVI5L, NOP2, CNNM4, ELOA, RPP21, TNFRSF6B, HTRA2, ZMYND15, FDX2, DRC8, CBX1, SLC25A45, TRA2A, SLC25A26, SATB1, ZNRD2, LIPT1, MTHFS, TXNDC12,
ZNF774, NCAPG2, CASKIN2, P2RX4, ETF1, SYCE2, KRT17, ZNF599, CHSY1, RNF14, ST3GAL2, MXD4, NELFA, SLC60A2, INTS6, TCF7L2, CRIM1, CAPN7, DNAAF8, QTRT1, NSUN5, SLC22A12, AP5M1, DHDDS, NIBAN2,
TGFA, CHURC1, LHFPL5, HYOU1, ZRANB3, DRAXIN, AHI1, POLR3G, SLC19A2, SMAD7, KRABD3, KRT18, RELT, SCGB3A1, ZNF621, SLC6A8, PIGU, SCG5, CLEC18C, NKX2-5, CLASP1, RNF25, KCTD21, E4F1, CCDC86,
TSR1, RGR, BROX, ARSG, TENT5B, HOXD1, POLI, ELOVL1, BCS1L, NQO1, LEMD1, ZSWIM3, TSEN34, INPP5F, PLA2G15, CENPP, BEGAIN, DTD2, TRIM3, UAP1L1, POLR2B, TOM1L1, CDYL, PDIA5, SNX25,
TESMIN, CCNB2, SCLY, AHR, SLC29A1, TSLIG3C, HELZ, TRIM67, CTNNBL1, IPO7, B4GALNT1, NOPCHAP1, C1QL1, RELA, TCAF1, CHD1L, BARHL1, CEP104, H2BC5, CDK5RAP1, PTMS, PHYH, MX2, CNDP2, XRCC6,
MTDH, RCSD1, MGRN1, AP3M2, ZC3H10, EXO5, ZFP1, IRS1, TRAPPC14, PSMD9, FADS3, EPPK1, DNAJB2, SLCO5A1, POLR3C, TIAL1, TCP11L1, EDRF1, PPARG, CD37, PPP1R16B, PTPN21, KLHDC4, PIGN, FOXRED2,
PHKA2, PRR3, TMEM278, TVP23B, ATP6V1B2, CHMP6, DCLRE1C, ESRP2, AHCTF1, TFEB, UTP15, SRPK1, KLHL12, CPSF1, GDF1, NUDCD1, LRMDA, CNTNAP2, HAVCR2, ZNF827, GTPBP10, C11orf96, IL4R, GLS2, TAB1,
ERMP1, KCNB1, RANBP9, ZFAND1, F3, TMEM128, TAP2, PLSCR1, GIPC2, AOAH, SRP14, ACAT2, ZNF276, ENTPD5, CRAT, TP53INP2, SEC22B, FYN, TRNAU1AP, EIF2B4, ZNF397, ZSCAN22, REX1BD, PIEZO2, MED8,
LSM5, FEM1A, TOR1A, PNPLA4, ARHGEF40, ILDR1, TAB2, PCNP, ABHD14B, AVPI1, SPATA2, PEX11G, FNIP1, CSNK2A2, MTSS1, DBN1, ZNF511, TEX2, FRG1, CAMKK1, SYCE3, IL1R2, ADD3, TBC1D23, RPL29,
ERAP1, CHST8, NUCB1, PRPSAP2, UPB1, SRPK3, TAF1D, PQBP1, YPEL3, TRIP4, ZNF282, RPS27L, ANAPC16, RCBTB1, NFKBIA, SLAIN2, EFR3B, TNRC6B, TCEANC, PIK3R1, AFG3L2, C18orf21, PGAM5, CLUL1, TTC39A,
NSD1, SMAD6, ATOX1, ZNF174, FRMD5, CHCHD6, EXTL1, SNRNP27, TMEM9, CDK5R1, TBC1D4, SMS, CALM1, UIMC1, KIAA0825, RECQL, GFAP, ADSS2, MATN2, SFT2D3, LMO4, CHRNA7, ALKBH7, DNM1, C16orf86,
H3C1, CIDEB, ALDH3A1, PRMT2, ABCD3, UPF1, ABHD13, GPR162, PLPP4, PARD3B, CHTOP, KIAA0319L, DAZAP2, PRKCQ, AGXT, LRATD2, GABPB1, TIGD7, SCAF1, F2, TMEM106B, ZNF644, ASAH1, CELF6, SMURF2,
PITPNM2, MYO5B, NDUFA13, PTPRH, MCM2, LSM2, PPAT, WNT6, MKNK1, TSNARE1, GDF5-AS1, SFTPB, FAM43B, COPZ1, UBB, UBE2V1, TCOF1, AKR1A1, FBXL17, ACOT8, FUT5, ADSS1, TMEM120B, GLMP, DDB1,
MEMO1, VPS4B, SYDE2, GAREM2, SGO2, CDC26, AK7, KIF13B, HPS5, CKS1B, VPS13B, MTRFR, HES4, PLAAT3, GALE, JADE2, TRIM14, COPG2, ADNP, PROCR, MBTD1, ABCB4, RAD9B, MTIF2, NBAS,
PTGES2, PITX3, METAP2, ZNF274, ZDHHC23, SLC25A42, NUP88, NCOA4, CYP2R1, GPHRB, H2BC18, PLCG2, CDK6, SPMIP4, CBX8, TTLL13, ZNF48, DDX11, RAPGEF5, MXRA7, CDV3, LINC02961, MRPL46, HLA-DMA, UCK1,
SERGEF, THOC1, ZNF18, NOS1AP, SNX9, KCNK2, CEP72, ATP2B1, INF2, DNAJC14, DHX33, ZNF385A, ZNF584, SRSF11, SLC25A37, ZKSCAN8, SMIM24, BRMS1, SLC9A7, RAB3IL1, MXD1, ORAI1, IDH3B, CTDSP2, ABHD17C,
NUDT16L1, SIPA1L1, GRB7, ORC1, C17orf75, EML5, MNAT1, MAPKAPK3, PATJ, SLC6A9, EPN3, EFCAB10, FBXO15, WWTR1, CERS5, PGD, COASY, CHCHD2, MUL1, SCUBE1, CCDC194, MET, ATAD3A, PPP6R1, ANKRD63,
PRXL2B, PLSCR3, WDR55, PUSL1, ADCY4, DNAJC11, PI16, ZSCAN20, GNAQ, MYL12B, NAPRT, TNIP1, NUMA1, USP11, BTN2A1, PPP1R12B, CBFB, ALG6, AP2A2, IGF2BP3, B3GNT3, ARHGAP6, GNL3, OPTN, PNO1,
WHR1, GLRX3, BDH1, CISD3, SLC2A3, MTSS2, CTNNB1, BLOC1S2, STAT5A, ITPKB, CYP51A1, BCKDK, TRMT13, TRIB2, KAZALD1, NINJ1, MSC, DYNLT1, ERCC1, FGF9, SLC35E2A, NGLY1, BIRC5, DCBLD1, USP2,
SEC24B, SLC35D1, ITGA7, THRA, FERMT3, DEPDC1B, DRD4, GAA, CSKMT, GNAI3, CHKB, STEAP2, TOP1MT, PHF3, RGS2, TLN1, VPS37A, EGLN3, LRRC59, PCBD2, PPP4R3A, CYP20A1, NUTF2, MYBPC2, HSPE1,
TRIM36, VWA5B1, CCDC43, ACTL6A, LMF1, IDH1, MANBAL, DGAT2, TEAD1, IGF2, RGS3, SEMA4C, SLC22A11, GPX1, CCNB1, TMEM221, OSBP2, IL12RB1, TMEM107, ZKSCAN1, SEMA3C, STMP1, HINT2, CYP4F11, TSFM,
SFXN4, ATAD3C, DNAJC25-GNG10, PCID2, SYNGR4, NUS1, KLC3, NSUN3, METTL25, PKP2, VAMP5, VAMP1, GPAT4, MYD88, RSBN1, RPL26L1, SPAG4, FAS, ITGB3BP, MIDN, FAM199X, PRCP, TIMP2, MEX3D, KCNJ10,
GLE1, PLIN5, C8G, PRKCD, TMEM200A, SUMO3, SETDB1, ZNF709, PECR, MAML1, C1QTNF5, LITAFD, DDX55, HECTD3, CHTF18, SAMD4B, ARMC9, SLC4A3, COMTD1, SERPINF2, FXYD5, PREX1, GABBR2, CFAP99, PRKCE,
PAIP2, MIOS, RC3H1, VPS52, KLF10, ZNF844, DGUOK, MSH4, FBXO6, VAPA, CERCAM, ITGB4, SKIDA1, TROAP, PPP1R12A, UPP1, NFKBID, DOT1L, IST1, DNAH14, CIAO1, AKAP7, PIP4K2B, TRMO, JUP,
TXNDC15, SNRPB, WDR33, ATP8A1, MARS1, PKLR, NOL9, GABARAPL1, ARPC4-TTLL3, SNX1, JAGN1, KDM4C, MLF2, ARIH1, RPL23A, ATAT1, COX8A, CENPV, LRRK1, TCP11L2, PER1, POMP, TBX4, GABARAPL2, NPFFR1,
COX17, DNMBP, H3C15, RSPO1, TERF2IP, PGM2, USP31, SRM, USP24, NKX2-1, TPRN, GPC3, ZNF596, EXOSC8, KDM2B, PAIP1, LRWD1, GDPD5, TFRC, ZNF501, TSPAN9, ABCC11, TAFAZZIN, TMEM126B, GCSAML,
ZNF619, SPIN4, MCEE, TNFRSF12A, KRTDAP, ITGA2, NFE2L3, DNAJC30, TAFA2, CSTB, LHX6, SNRPD3, METTL2B, SUPT5H, CYB561A3, DNAJC3, PAK6, NR1D1, MAP7D1, TM2D1, PLCB1, SPRY4, HARBI1, PLEKHM1, MED22,
RBM15, CELF3, MEF2B, KIF1C, PHAX, EPS8L2, LMF2, EIF1, EOGT, NEURL2, ACY1, NUDT1, DPY19L3, AFG2A, NCOA7, EPHB1, CYP2D6, NUBP1, SLC44A4, RAD17, SLC39A11, SLC67A1, ZC3H6, NOXO1, OCC1,
GALR3, IL17RA, GGT5, MRPS12, ARL6IP1, SLC44A2, NUP37, PSMD3, TMPPE, SPOPL, PDCD5, ACVR1, ERCC8, FKBP2, TCF7, KLF13, DDX25, ACTN1, UBXN1, UTP23, MAP7D2, PRKAR1B, UBOX5, JSRP1, ESRP1,
LGALS3, PLAA, GLYCTK, CBX4, FBXO41, RABGEF1, RAP2A, IFT57, ZC3H12A, PLXDC1, DSN1, SLC66A1, TCFL5, TTL, SLC22A31, DRAP1, DEAF1, CARS1, SBNO2, AQP11, GEMIN7, CNGA1, ASH2L, CPNE1, MOCS2,
MRPL14, TMEM254, RCAN3, SEPHS1, ZSCAN32, RAB27A, UBE2J1, SERAC1, ANOS1, GATAD1, MCM6, ECSIT, EPM2A, CACNA2D1, ACVRL1, RHPN2, PCYOX1L, WARS1, ZNF512, MACIR, CTSB, RPP14, LYPLA1, RNF39, TSPOAP1,
EDARADD, DPP8, MOB1B, UBE2E3, ETV2, ZNF786, DDX51, RARS1, MED9, TPRA1, ZNF451, UBE2Q2, USP12, RBL1, SERBP1, CORO6, ARRDC4, FAM53C, OXT, ZDHHC18, FTSJ1, CDC20, RPS21, ANKS3, COG4,
HLA-A, ERVK3-1, LGALS2, CNOT8, ZFTA, RNASE11, PSME4, ECPAS, MBNL1, METAP1D, PLEKHJ1, RAPH1, SLC25A47, NFKBIZ, SLC10A3, MCOLN1, CHCHD10, TTLL4, B3GALNT2, GGACT, SMARCD3, SHOX2, PRSS36, RNPS1, RBFA,
SLC25A15, CAPN5, NKPD1, EGR3, ST6GALNAC3, TAS1R3, TBC1D17, RGS14, SLC38A5, TLCD1, IQCK, GYS1, ZNF691, PTEN, RAB21, SLC35G1, H6PD, PRMT3, HOMER1, RCOR1, UQCC5, PRKAR2A, TSPAN10, SOAT2, ZBTB38,
ZCWPW1, MRPS18B, OXSR1, DDHD2, ZNF695, HR, GTF2H2C, TRABD2B, HSPA1L, TMEM106A, B4GAT1, SSBP1, EHD4, GPAM, CLASRP, HPS6, PAK4, SMIM13, SEMA7A, WRAP73, PARP9, SIRT5, LAMB2, LRTOMT, KLHDC7A,
ZSCAN5A, NHERF2, CYTH1, MRPL52, ELL3, ABHD17A, SERPINB9, CDK2AP1, DNAJC16, CRISPLD2, ADPRH, IGLV3-21, DUSP8, CRLF3, PARL, ZMYND12, MIOX, NIT2, NDUFAB1, H4C1, FBN3, PTGER1, POLD3, C11orf24, CNPY2,
SLC25A32, TMEM44, DNM2, GATA4, HDDC3, EEPD1, C1orf198, TBL1X, LSM11, PANO1, ABCC4, CD274, HMGA1, VEGFA, CDC25B, VIRMA, REEP3, ZNF672, TYW1, CADM4, MFSD11, RESF1, ZNFX1, DPH5, ETNPPL,
UBTF, PDGFB, ERI2, CA9, MUS81, SUB1, FAM107B, G3BP1, MRPS33, EFNB1, MED17, PIM3, MYCBPAP, LRRC61, PTGR1, PCBP4, KIF14, DUSP11, RNF121, NCEH1, SLC12A4, C3, DENND6A, SCRT1, CDT1,
LTO1, SMG6, TPCN1, ACE, ZSCAN25, XXYLT1, TBXA2R, CLDN3, MBTPS1, NUDT19, RBM15B, NSMCE2, CDCP2, DGLUCY, ARL1, GRSF1, ZNF395, ACOX3, CSRNP2, IPO11, NT5C3B, PLXNA3, BRPF3, NFATC3, PC,
SLC1A5, LMCD1, SLC25A36, XIAP, PLEKHH1, AP1M1, PLEKHO2, DHRS4, TAPT1, ELK1, PPP2CB, ANKRD18A, FBF1, NFAT5, KIF18A, MAPK1IP1L, NDUFB9, CDC42BPG, CHAMP1, COX4I1, ACACB, ENPP7, OTUD4, GLUL, CPE,
ABAT, OAZ2, RSBN1L, PCNX3, RRP1, SGK1, BRD2, LAMTOR4, PRSS56, SHBG, DUSP1, ZNF268, CDCA8, GNL1, ANKRA2, ANKRD28, H2BC13, AP5B1, MOCOS, CYP1B1, SETD5, ELK4, SERTAD2, UTP11, CFAP57,
WASHC5, CREG2, SEMA4D, TUBB, NEU4, ITK, YWHAZ, SNRNP70, CENPS-CORT, SLC40A1, RALGPS1, CCDC6, DNAJC25, BYSL, CDKN1A, SBF1, KCNAB2, PSMD12, PHACTR4, CDC16, SERPINF1, SPCS1, E2F3, DERL1, GGA3,
PCGF2, H1-10, UNC50, NELFCD, THUMPD2, L2HGDH, PROZ, HIF3A, THEMIS2, IQCN, ARHGAP33, CAP1, FAM171A1, PYCARD, CYB5R3, PRKCH, RICTOR, MPP1, GALNT10, PPFIBP2, LSM10, CNOT7, SMPD4, RFX1, ELK3,
MUSTN1, KRAS, UNG, JAG2, DSP, TMT1B, LRR1, S1PR2, H1-5, HOXC6, MADCAM1, MERTK, HNRNPA0, PNLDC1, PARP1, USP22, ZNF483, DCBLD2, NREP, CAPRIN2, CTSZ, ANKLE1, AP3M1, FRMD4B, MORF4L1,
UGGT2, CEP43, MED26, TRIP11, GGT7, RHCE, SPTBN4, ASAP3, KIF16B, TTLL12, TMEM147, DHX30, MAP4, CDHR3, POLD2, ARHGEF1, PRORP, DNAJB5, CAPN12, LIPE, HAUS4, NNT, TRA2B, LCAT, CBX7,
GPLD1, ANGEL1, NSMCE4A, AMMECR1L, RBBP8, ZNF564, LAMA3, QRSL1, NBN, RPS7, WDR76, KRTCAP3, RPL13A, PAQR3, RASSF7, CYP39A1, HNF4A, SRSF10, CNKSR3, PBRM1, FSCN1, ENAH, GCNA, NRP1, TIGD5,
MOV10L1, MTHFD2, ZNF639, TMEM120A, NDUFV3, TOB2, NXF1, NGFR, MAP4K2, HNRNPU, SYNJ1, ULK1, RASGEF1C, CDKL3, LRRC49, SFMBT1, AMACR, FTCD, PUM1, DDX5, HSPD1, BCAM, NPL, LURAP1, ZNF607,
BCL7B, GPBAR1, HOXC9, SACK1E, FOSL2, PRSS50, CD24, SNTB1, SLC38A9, FRS2, MRPS2, C19orf53, CA12, PDZD9, TPT1, THAP4, STAG1, S1PR5, PNKD, ZNHIT6, ENTREP3, ORC6, TBK1, TP53TG5, KLHDC2,
ERC1, RASSF4, RNASEK, WEE1, RAVER2, DOK4, ING2, NME4, IL17RE, SLC25A13, RASGRP1, CEMIP, ARRB2, LTV1, RAP1B, MAP3K20, CLDN9, IQGAP3, PDHB, DDX49, TSC22D3, DNAAF3, RIOK3, ITGAV, NUFIP1,
ZNF518B, ZNF70, TDG, SMDT1, TGM1, DHPS, CNOT12, NDUFA2, ASTE1, LYPD6, FGFR1, PCIF1, KCNS2, RAB2A, USP10, MALSU1, FAM241A, CEBPB, PARG, EIF3M, APEX2, ZNF860, ARAP2, AKAP19, TTI2,
PGR, MADD, ARSD, RPS23, KCNMB3, MUC1, CACUL1, RASSF5, SRXN1, RCHY1, PDE11A, DEPDC7, ATP6AP1, SLC6A13, GTF2H5, JUNB, GAPDH, ZYX, DLX6, ZNF277, TUBA1C, EIF3D, HDAC4, MINDY1, PAM,
PXN, TNFRSF4, GOLIM4, KCNK5, PPP1R13B, UQCC1, ERBB3, AKAP12, GORASP1, MAN2C1, CBX6, VHL, ATP2A2, PFDN4, SNRPD2, RDH13, IPO13, EML6, COPRS, ESAM, RPL17-C18orf32, ZNF391, TMEM72, RPS5, MTERF4,
SACK1D, RAB34, LRRC75B, ATF5, STRN3, VGLL2, SCCPDH, THAP1, ZBED3, UROC1, YPEL1, TRAK1, ZNF585B, ANAPC11, KCNC1, SMIM32, ZNF3, ATP2C1, KAT14, VASP, TCIRG1, NONO, HS3ST6, CEP350, CDK3,
AQP10, GPR21, CCDC9, NAMPT, MYRF, MAP3K9, SLC25A40, RMP64, JUND, CEPT1, FANCC, MYCL, MFSD12, NBPF1, DRC9, SCRN3, PAQR6, SLC35A5, DCST2, FAM240C, STEAP1, ZNF286A, MARVELD1, POLR2D, GPS2,
KCNK4, UNKL, AAMDC, GADD45B, CDK10, ECI1, CCDC8, PABIR2, MTMR9, TSPO, ZNF396, ELP3, AMBRA1, ZNF213, NSMCE1, CMSS1, SHC1, ATP6V1E2, L3HYPDH, ITGB5, PNCK, MRPS31, DNTTIP1, ZNF467, TANC1,
EEF1A1, RAD21, SRI, GLRX2, RPL35, RASA2, ELP2, C5orf24, MAP2K7, STOML2, SLC25A3, CYBRD1, ARHGAP22, ZNF649, SCARB1, SLC35G2, PLXNB1, HCN3, DDX41, CORO1A, RNF138, SUSD2, SMAP1, ZNF790, AGPAT3,
MAP2K3, UHRF2, WWC1, RDH5, SPTLC1, VPS51, RPTOR, NCKAP5L, RCC1, SPESP1, CCDC63, PDZD7, RHBDD2, CPNE2, WDR46, OSM, ARL4D, KRTAP10-4, PAN3, NETO2, WBP4, RPS24, CHLSN, B4GALT7, TRAPPC12,
NSL1, CD82, AP1AR, LYNX1, STC2, ADPRM, DXO, HSD11B1L, TAP1, ACER2, NCAPH2, PLBD1, MTF1, SMTN, PDXP, NAGPA, CYRIB, CERK, GUCA2A, CAPS, SPATA17, CELF1, HMGB1, ANKRD18B, LGALS4,
NFATC2, INTS4, BBS10, PEDS1, APOBEC3C, SLC35B1, ANXA11, PKIG, PFN2, RPL11, ARHGAP28, PLEKHM3, MAGED1, OTUB1, SLC16A7, MATN3, DIS3L, ADAMTSL4, GRHL1, ERGIC1, ABCA5, TMEM39B, EMD, CWC22, NME6,
SENP7, NUP153, DENND4A, NDST1, AGPAT1, MROH6, AMPD3, LETM2, MED16, ZNF566, TSPAN32, AQP1, FAH, RNF114, HPS4, TBC1D31, PRKCA, SLC43A1, SRSF5, ZNF706, TGOLN2, ZNF212, DUS1L, BAZ1B, MAIP1,
MEX3A, APEH, PRR7, ISCA1, RXFP4, CNTFR, NCDN, IMPDH1, ARAP3, NRIP3, CMBL, YAE1, NSMF, EAPP, TULP4, GNB3, LAD1, UMPS, KIZ, SELENOT, TGIF2, BEAN1, ASIC3, TMEM17, METRNL,
FADS2, ADIRF, HINT1, SCAMP4, IQGAP1, SEMA3F, UROD, OGT, RPS2, MRPS7, XPO7, SPAG16, ANXA2, DIP2B, URGCP, MTF2, TSPAN1, LRRC8C, AKAP8L, ZDHHC8, MELTF, EMC4, CENPU, DLX2, RNF141,
MRM1, TNFRSF8, GPN1, MAPK6, JAK2, ATP7B, GMPPA, SACK1G, PNP, CEP164, GTPBP6, TNXB, PPP2R5A, VPS72, ZNF426, ZDHHC14, WDR73, RAP1GAP, TXNRD2, RPL3, H2BC11, HIBADH, CHMP5, ADK, SLC47A2,
CCDC34, CLCN2, PRSS27, ZNF608, NDRG4, CUEDC2, CHUK, CITED1, ST8SIA6, ZNF300, TNNT3, PNPO, AMER1, CDC37, LDLRAP1, RNF149, GSDMD, DEF8, ATG101, BRCA2, PGRMC2, PLAAT2, SIPA1, EIF5B, THAP6,
LEPROT, TMEM179B, APOC3, USP35, GPC1, TSSK3, HNRNPH3, POLR1A, RFNG, EWSR1, TYRO3, SEPTIN8, CCDC90B, MGAT3, TATDN1, RPS13, DPYSL3, ITIH4, CCDC24, ZNF620, EXOC3L1, MGAT4B, SUN2, LAMTOR2, IKBIP,
PWWP3A, PPP2R2A, EXD3, ATP5F1D, RPS3A, RPS4X, TFDP1, NSD2, YME1L1, SRFBP1, CITED4, APBB2, ARHGDIA, ANKRD17, MRPS23, VPS33A, KCTD11, ARID2, SKIC2, MYO1C, YARS1, MIEN1, MTRES1, P3H4, MCF2L,
RYK, PANK4, LRRC28, KBTBD2, ZNF420, TXNL1, ABLIM3, C1QTNF8, CATSPERQ, NFIB, HES1, CTDSPL2, ZNF224, MYDGF, KIAA0753, PPP1R7, RUVBL1, CAMTA2, PIWIL4, WDR38, CARD9, NFS1, DCUN1D2, F2RL3, ZNF341,
TNFSF13, NEDD4L, DNAAF1, FAM120A, AJUBA, ZFR2, SLC25A12, ASF1B, AHCY, SLMAP, CHCHD3, ATG3, ZNF567, SLC25A16, TTC39B, VCF1, ZMIZ1, KHNYN, MTM1, RPS17, CNTRL, ASB9, EMC8, MOSPD2, VEGFB,
THOC6, RPLP2, KDM4A, MTNAP1, ISCA2, TSEN54, PLEKHG2, CPSF3, CYP4V2, TJP2, SCN9A, ZBTB45, HYLS1, EP400P1, PARD6B, CYP4F3, OSTF1, NTRK1, IP6K1, CACNA2D4, APOA5, DNMT3A, DEPP1, GHDC, HSH2D,
OAS3, WDR45B, MRPL17, TBC1D2B, KANSL3, STMN1, KRABD2, SUGP2, POGK, TRIR, HGFAC, GCLC, WDR59, PRPF39, TTI1, ENTPD2, ATP23, PEX14, NME2, API5, PRPF6, CIBAR1, DZANK1, BCAS1, ZNF768,
TAF9B, NHLRC2, TSPAN3, RALY, ZNF843, NUDT16, ZDHHC21, LRP11, DNAAF5, DHRS1, RNASEH2B, YOD1, PTPDC1, TUBA4A, RFESD, ZDHHC16, FBH1, METTL21A, FUT8, PTPRN, ENTPD6, SENP8, DIRAS1, CNN3, NEK6,
RELL1, RNH1, DDX46, SGK3, RRAS2, PSMG4, SUSD3, OGA, AGAP3, THOC5, GPR160, ARNT, ITPK1, TBCA, ATG16L2, IZUMO4, MRPL27, RBPJL, BGN, SS18L2, SNAPC3, EMC7, RPN1, RFXANK, CKB,
TSPEAR, XRN2, SMYD2, BCL7C, CLDN6, CRCP, RRP7A, CD58, MYO1B, ARID1A, PLEK2, LAMP3, EED, MATR3, TEX14, PRMT1, FBXL3, TNS2, CAND1, SRF, PAXIP1, SMC3, MRPL19, SAR1A, ACYP2,
NR2F2, MOV10, MAPK12, DDX47, IL17D, PSMG2, TXLNA, SRR, PXK, ARHGAP45, IGFALS, HMCN2, MAP7D3, CPEB2, EBF4, PRDX5, ASCC2, RPS29, ACO2, CEP57L1, ZPR1, ACER3, CACNB1, ZDHHC9, ACADM,
ZNF551, DNAJC7, TMEM65, KLHL7, WASHC4, SYVN1, ABHD11, RMI1, CD151, B3GAT3, PPL, FARP2, KCNK12, SMC5, AARSD1, TMEM121, MEIS1, RPL7A, LASP1, TMEM250, TMBIM1, LEFTY2, SAAL1, DDX3X, SPRY1,
ZNF529, MAST4, MAF1, HADHA, CDHR1, DNAAF9, APOC2, RERE, ZNF543, TPGS2, PPM1F, VWA8, KANK3, PTRH1, GRIN2C, HAUS8, EML3, RTP4, SYNGR3, PPT2, TMEM217, PLCD1, ANP32B, ARHGEF10L, R3HDM4,
CD44, EEF1D, KAT5, AXIN2, SRSF9, CISD2, LHPP, TMEM209, MORF4L2, PANX1, UBAP2, LUC7L3, ZNF652, TRAPPC6B, MAPRE2, PJVK, RACGAP1, PLA2G2E, PSENEN, RABIF, CWC27, MPDU1, SSU72, CEP57, SNX15,
TMX1, ARMC5, MRPS11, CCDC187, SF3B4, SLC25A22, MRPS17, ORMDL3, HOGA1, TIPIN, VPS28, RAB23, PARP10, ARPC3, SF3A1, GLIS2, CARHSP1, PLXND1, GLDN, PIK3C2B, MTCL2, ZNF33A, DNAAF2, NR4A1, NEK8,
CBX3, PIGH, ABCB8, POU2AF3, RPL10A, AKIP1, GJA3, PAWR, RAD51, CLK3, ARHGAP27, VANGL2, ALDOA, POU2F2, CTH, RMDN1, GRIP2, ATP4A, TNFSF12, LAMC3, TBC1D8, VANGL1, SELPLG, AGBL2, LARGE1,
MAP4K5, METTL18, NOA1, BBS1, DLST, TMEM33, AZGP1, APOO, RENBP, MDGA1, NLE1, EXTL2, FECH, SREBF1, TTC23L, SGCA, ZDHHC12, ANO7, CYB561D2, SETX, ZNF410, ICAM3, ADAM10, TRIM17, KIFC2,
ARMC7, PAXX, ALKBH1, SEC11A, RNF146, RAI14, C8orf82, E2F7, SLC9A2, DCAKD, VMA12, ZNF740, TTC12, PDLIM5, SMIM26, DNPEP, RASSF3, GOLGA1, FOXN3, PPP1R14A, ACY3, RAD50, SKIL, WDR7, DCLRE1B,
FAM177A1, GSTZ1, EIF2D, SMIM8, CRY2, SLC27A1, LMTK1, HSPG2, ECE1, WASHC2A, MMS19, NFIL3, SKIC8, MYEOV, BCL2L1, COPS7A, PLS3, SSH3, HNRNPA3, HSPA1A, TUBGCP3, LRRC20, PTBP3, EHD2, CRELD2,
SEC11C, HIP1, LIMS2, PDIA3, ADORA1, H1-4, NCBP2, YTHDC2, FAM78A, ATAD2, PHLPP2, WDR31, HSF4, TMEM127, CLN6, ASPHD1, ITGA3, STIM1, INKA2, TNS1, FAM219A, KIAA1328, ALG10B, EBPL, NR2F6,
PGM1, ACOT11, ADAP1, MRPL48, UBE2R2, TMED3, CPSF7, EEF1A2, YIF1A, SRMS, SH3BP2, ALDH6A1, KIAA0040, UFSP1, SYCP2, SRGAP2, LRRC1, SLC25A10, BCLAF1, THRB, ACCS, AIDA, ZNF507, AGMAT, ATF3,
PRPF40B, GUK1, ASXL1, ALYREF, GBA2, ERF, STON2, HNF1A, TMCO1, RILP, CHML, WDR97, HIC1, STX18, CLK1, TMX4, ABCC3, ALX4, ZBTB3, ADRM1, ACOX1, TBX10, PIK3AP1, LLGL2, GALK1,
MMP24OS, KIDINS220, DYNC1LI1, UBE2Z, RBM23, CCSAP, DHCR24, DYNC2I2, CUEDC1, MSH3, SMCHD1, TUT4, KLHL20, KLC4, GTPBP4, AP5Z1, DERPC, IL5, LETMD1, TMEM256, EEF1E1, KCTD2, IQGAP2, LHX1, SLC37A3,
REEP6, LSG1, ADCY9, DKC1, STK10, PANK2, MAML3, POLDIP2, LHX3, HAUS3, CHST10, SLC48A1, KANSL1, GPX4, TMEM216, PRRT1B, ZMYM5, SLC7A6, ZNF780B, MYO5C, SRSF6, STX1B, SLC27A2, RHOG, ZNF354A,
HMMR, NR5A2, SYN1, PKDCC, ILDR2, LYRM1, SENP2, IRX5, ZER1, FAM24B, RBM12B, DYNC1LI2, UBE3A, TAMALIN, BCORL1, LINS1, FLT3LG, ZBTB4, TXLNG, LTBP2, ANO8, ZC3H14, RPSA, FSD1L, SPRED1,
ADI1, NF1, PWP1, PTPN23, PARK7, ZNF580, EPHA1, RBM5, TALDO1, ARL6IP5, MPI, CNN1, UBAP2L, HSPA8, CLPP, CTXN1, GPATCH2, TNFSF9, MAP1LC3B, PRR14, KHDC4, PPM1M, RUSC1, USPL1, S100A16,
CDC42EP2, NINJ2, ZNF280C, GOLPH3, CFAP74, AMDHD2, CYP2D7, COPA, SSR3, XRCC4, FLVCR1, NR4A2, SLC26A4, PAPOLA, H2AC12, ZNF655, ZNF292, LMAN2L, MRPL21, FIRRM, CRB2, MAPT, OCLN, CDK5RAP3, DPP7
